Organism: Homo sapiens
Source: Harmonizome dataset GO Biological Process Annotations 2023
Set type: biological process
Association: gene-biological process associations from curated gene annotations
Measurement: association by literature curation

Genes (68):
- APOC3 (apolipoprotein C3)
- DAPL1 (death associated protein like 1)
- BCL2 (BCL2 apoptosis regulator)
- RASIP1 (Ras interacting protein 1)
- GOLGA2 (golgin A2)
- WDR6 (WD repeat domain 6)
- MTMR2 (myotubularin related protein 2)
- NUPR1 (nuclear protein 1, transcriptional regulator)
- RPTOR (regulatory associated protein of MTOR complex 1)
- TAB2 (TGF-beta activated kinase 1 (MAP3K7) binding protein 2)
- STK38L (serine/threonine kinase 38 like)
- STAT3 (signal transducer and activator of transcription 3)
- TBC1D14 (TBC1 domain family member 14)
- MTOR (mechanistic target of rapamycin kinase)
- FOXK1 (forkhead box K1)
- TIMP2 (TIMP metallopeptidase inhibitor 2)
- MLST8 (MTOR associated protein MLST8)
- RRAGD (Ras related GTP binding D)
- EIF4G3 (eukaryotic translation initiation factor 4 gamma 3)
- MET (MET proto-oncogene, receptor tyrosine kinase)
- NRDE2 (NRDE-2, necessary for RNA interference, domain containing)
- KLHL22 (kelch like family member 22)
- CPTP (ceramide-1-phosphate transfer protein)
- BMF (Bcl2 modifying factor)
- KIF25 (kinesin family member 25)
- IL10RA (interleukin 10 receptor subunit alpha)
- LEPR (leptin receptor)
- ROCK1 (Rho associated coiled-coil containing protein kinase 1)
- TRIM27 (tripartite motif containing 27)
- RRAGC (Ras related GTP binding C)
- TLK2 (tousled like kinase 2)
- MCL1 (MCL1 apoptosis regulator, BCL2 family member)
- RUBCN (rubicon autophagy regulator)
- MFSD2A (MFSD2 lysolipid transporter A, lysophospholipid)
- TIMP1 (TIMP metallopeptidase inhibitor 1)
- HGF (hepatocyte growth factor)
- PLIN5 (perilipin 5)
- EIF4G2 (eukaryotic translation initiation factor 4 gamma 2)
- MTMR9 (myotubularin related protein 9)
- INS (insulin)
- ATP2B4 (ATPase plasma membrane Ca2+ transporting 4)
- VHL (von Hippel-Lindau tumor suppressor)
- MAGEA3 (MAGE family member A3)
- HP (haptoglobin)
- DAP (death associated protein)
- TIMP3 (TIMP metallopeptidase inhibitor 3)
- TAB3 (TGF-beta activated kinase 1 (MAP3K7) binding protein 3)
- TREM2 (triggering receptor expressed on myeloid cells 2)
- RRAGA (Ras related GTP binding A)
- MTMR8 (myotubularin related protein 8)
- GSK3A (glycogen synthase kinase 3 alpha)
- APOC1 (apolipoprotein C1)
- LEP (leptin)
- SORL1 (sortilin related receptor 1)
- EIF4E (eukaryotic translation initiation factor 4E)
- PTPN3 (protein tyrosine phosphatase non-receptor type 3)
- IL10 (interleukin 10)
- FOXK2 (forkhead box K2)
- GPLD1 (glycosylphosphatidylinositol specific phospholipase D1)
- SIRT2 (sirtuin 2)
- AKT1 (AKT serine/threonine kinase 1)
- TIMP4 (TIMP metallopeptidase inhibitor 4)
- EIF4G1 (eukaryotic translation initiation factor 4 gamma 1)
- RRAGB (Ras related GTP binding B)
- PTPN22 (protein tyrosine phosphatase non-receptor type 22)
- ZKSCAN3 (zinc finger with KRAB and SCAN domains 3)
- KDM4A (lysine demethylase 4A)
- WASHC1 (WASH complex subunit 1)

Gene set: negative regulation of cellular catabolic process
Any process that stops, prevents, or reduces the frequency, rate or extent of the chemical reactions and pathways resulting in the breakdown of substances, carried out by individual cells. (Gene Ontology, GO_0031330)
Link: http://amigo.geneontology.org/amigo/term/GO_0031330
